Organism: Homo sapiens
Source: Gene Ontology annotations
Aspect: molecular function
Evidence codes: IBA biological aspect of ancestor; IDA direct assay; IEA electronic annotation; IMP mutant phenotype; ISS sequence or structural similarity; NAS non-traceable author statement; TAS traceable author statement

Genes annotated directly (20):
- ACP5 (acid phosphatase 5, tartrate resistant): enables, IDA PMID:15993892; IBA
- ALKBH1 (alkB homolog 1, histone H2A dioxygenase): enables, IDA PMID:18603530; IBA
- ALKBH2 (alkB homolog 2, alpha-ketoglutarate dependent dioxygenase): enables, IDA PMID:18432238; IBA
- ALKBH3 (alkB homolog 3, alpha-ketoglutarate dependent dioxygenase): enables, IDA PMID:16858410
- CDO1 (cysteine dioxygenase type 1): enables, IDA PMID:17135237; IBA; IEA
- DNAJC24 (DnaJ heat shock protein family (Hsp40) member C24): enables, IDA PMID:22367199; IBA
- DPH3 (diphthamide biosynthesis 3): enables, ISS
- EGLN1 (egl-9 family hypoxia inducible factor 1): enables, IDA PMID:28594552; IBA
- EGLN2 (egl-9 family hypoxia inducible factor 2): enables, NAS PMID:12039559; IDA PMID:28594552; IBA
- FECH (ferrochelatase): enables, TAS PMID:1729699
- FTH1 (ferritin heavy chain 1): enables, IMP PMID:9003196; IBA
- FTO (FTO alpha-ketoglutarate dependent dioxygenase): enables, IDA PMID:20376003
- FXN (frataxin): enables, IDA PMID:12785837; IDA PMID:15123683; IDA PMID:17285345; IDA PMID:29576242; 2 more
- HAAO (3-hydroxyanthranilate 3,4-dioxygenase): enables, IDA PMID:12007609; IDA PMID:28375145; IEA
- HIF1AN (hypoxia inducible factor 1 subunit alpha inhibitor): enables, IDA PMID:12446723
- ISCU (iron-sulfur cluster assembly enzyme): enables, IDA PMID:38627381; IBA
- PHYH (phytanoyl-CoA 2-hydroxylase): enables, IDA PMID:10744784; IDA PMID:11555634; IDA PMID:16186124; IDA PMID:9326939
- SNCA (synuclein alpha): enables, IDA PMID:11850416
- TET2 (tet methylcytosine dioxygenase 2): enables, IDA PMID:24315485
- TF (transferrin): enables, IDA PMID:18353247

Genes annotated directly: enables, IBA (5):
- FTH1P19 (ferritin heavy chain 1 pseudogene 19)
- FTHL17 (ferritin heavy chain like 17)
- EGLN3 (egl-9 family hypoxia inducible factor 3)
- FTL (ferritin light chain)
- FTMT (ferritin mitochondrial)

GO term: ferrous iron binding
Binding to a ferrous iron ion, Fe(II).
Identifier: GO:0008198
Parent terms: is a iron ion binding
